PD135082
Homo sapiens, Probes & Drugs

Targets (5):
- LOXL3 (lysyl oxidase like 3): biochemical pActivity 5.91
- MAOA (monoamine oxidase A): covalent
- LOXL2 (lysyl oxidase like 2): covalent; biochemical pActivity 6.92; cellular pActivity 7.0
- LOX (lysyl oxidase): cellular pActivity 4.28
- MAOB (monoamine oxidase B): covalent
